Gene set: dilated cardiomyopathy 1II(DOID:0110450)
Species: Caenorhabditis elegans
Database: WormEnrichr library Human Diseases from WormBase 2018
Set type: genes linked to a human disease

Genes (10):
- sip-1 (Stress-induced protein 1)
- hsp-16.11 (Heat shock protein Hsp-16.1/Hsp-16.11)
- hsp-17 (SHSP domain-containing protein)
- hsp-16.49 (Heat shock protein Hsp-16.48/Hsp-16.49)
- hsp-16.20 (SHSP domain-containing protein)
- hsp-16.41 (Heat shock protein Hsp-16.41)
- hsp-16.21 (SHSP domain-containing protein)
- hsp-16.2 (Heat shock protein hsp-16.2;SHSP domain-containing protein)
- hsp-16.48 (Heat shock protein Hsp-16.48/Hsp-16.49)
- hsp-16.1 (Heat shock protein Hsp-16.1/Hsp-16.11)
